Regulon: AT4G12670 binding targets
Species: Arabidopsis thaliana
Database: Plant Cistrome DAP-seq (O'Malley et al. 2016)
Family: MYBrelated
Product: Homeodomain-like superfamily protein
GEO sample: GSM1925496
Assay: DAP-seq on PCR-amplified, unmethylated leaf genomic DNA
Peaks: 231
Target rule: peak summit from 1,000 bp upstream to 200 bp downstream of the gene start

Genes with a peak near their start (24):
AT2G08986, AT4G05553, MEE23, AT1G40390, MEE12, CFIM-25, AT2G07981, AT5G10340, AT2G01023, AT3G41979, AT5G55450, AT1G40083, AGL33, AT2G01010, AT2G16586, AT5G48680, AT1G58590, AT2G01020, AT2G02700, AT2G01021, AT2G07687, RLP55, AT4G11630, AT2G48160
